SLC6A12
Homo sapiens, Harmonizome dataset Pathway Commons Protein-Protein Interactions

solute carrier family 6 (neurotransmitter transporter), member 12.  (NCBI Entrez Gene Database, 6539)

Link: http://www.ncbi.nlm.nih.gov/gene/6539
Set type: interacting protein
Association: protein-protein associations from low-throughput or high-throughput protein-protein interaction data
Measurement: association by data aggregation

Genes (16):
ACTN2, AKAP9, CAMK2A, CAMK2B, CAMK2D, CAMK2G, DLG4, ERBIN, GRIN1, GRIN2A, GRIN2B, GRIN2C, GRIN2D, LIN7A, NEFL, SCRIB
